Phenotype: Parachute mitral valve
Species: Homo sapiens
Database: Human Phenotype Ontology gene annotations
Description: Abnormality of the mitral valve apparatus, whereby chordae attach to a single papillary muscle or hypoplastic papillary muscles.
Identifier: HP:0011571
Parent terms: is a Abnormal morphology of the chordae tendinae of the mitral valve

Genes with this phenotype in their diseases (2):
- FOXF1 (forkhead box F1): alveolar capillary dysplasia with misalignment of pulmonary veins (OMIM:265380, 1/37)
- TMEM94 (transmembrane protein 94): intellectual developmental disorder with cardiac defects and dysmorphic facies (OMIM:618316, 1/10)
